Organism: Macaca mulatta
Source: Gene Ontology annotations
Aspect: biological process
Evidence codes: IBA biological aspect of ancestor; IEA electronic annotation

Genes annotated directly (2):
- A0A5F7ZKX9: involved in, IBA
- GLYAT (glycine-N-acyltransferase): involved in, IEA; IBA

Genes annotated directly: involved in, IEA (4):
BAAT, GLDC, SHMT1, SHMT2

Further genes annotated to more specific terms (4):
- AMT (aminomethyltransferase)
- GCSH
- AGXT (alanine--glyoxylate aminotransferase)
- AGXT2 (alanine--glyoxylate aminotransferase 2)

GO term: glycine metabolic process
The chemical reactions and pathways involving glycine, aminoethanoic acid.
Identifier: GO:0006544
Synonyms: glycine metabolism
Parent terms: is a proteinogenic amino acid metabolic process
Child terms with annotated genes: glycine biosynthetic process (4); glycine catabolic process (3)
